Conus tessulatus: curated Gene Ontology annotations
Source: UniProt-GOA
Evidence codes: EXP inferred from experiment; IDA direct assay; ISS sequence or structural similarity

extracellular region (cellular component, GO:0005576)
- P86362 (Alpha-conotoxin-like ts14a): located in, IDA PMID:20691232
- P0DL66 (Delta-conotoxin TsVIA): located in, EXP PMID:25848010

acetylcholine receptor inhibitor activity (molecular function, GO:0030550)
- P86362: enables, ISS PMID:20691232

toxin activity (molecular function, GO:0090729)
- P86362: enables, ISS PMID:20691232
